Gene set: VIP+ WNT4+ Layer 1-2 GABAergic Neuron CL0000617
Species: Homo sapiens
Database: Enrichr library Azimuth Cell Types 2021
Set type: marker genes of a cell type
Resource: https://azimuth.hubmapconsortium.org/

Genes (10):
- CCK (cholecystokinin)
- CFAP47 (cilia and flagella associated protein 47)
- CNR1 (cannabinoid receptor 1)
- GABRG1 (gamma-aminobutyric acid type A receptor subunit gamma1)
- NECAB2 (N-terminal EF-hand calcium binding protein 2)
- NR2F2 (nuclear receptor subfamily 2 group F member 2)
- ROBO1 (roundabout guidance receptor 1)
- SORCS3 (sortilin related VPS10 domain containing receptor 3)
- VIP (vasoactive intestinal peptide)
- WNT4 (Wnt family member 4)
